microRNA set: mir-3064
Organism: Gallus gallus
Source: miEAA, miRBase Family precursor

microRNAs (1):
- gga-mir-3064
